Transcription factor: ZKSCAN4 (zinc finger with KRAB and SCAN domains 4)
Species: Homo sapiens
Database: ChEA3 tissue library, urinary
Content: genes co-expressed with the factor in samples of this tissue

Co-expressed genes (300):
RNF103-CHMP3 PAQR9 CCT6A2P SHISAL2B CTB-52I2.4 CHUK GPS2P1 TMPOP2 SMAP1 EIF4BP7 BNIP3P1 GOLM2P1 YBX1P1 EEF1A1P7 UBA52P6 RP11-161H23.10 EIF3EP1 EIF4A1P10 RP11-567G24.1 FRG1 MEIOSIN GOT2P2 ELL2P1 SLITRK3 TMED10P1
RP11-651P23.4 RP11-722G7.1 CHCHD4P4 PNKDP1 KLHL32 NPM1P6 NAIF1 RANP4 TMX2P1 RP11-364L4.1 HSP90B2P RPL24P4 RP11-672L10.5 AC022182.2 GOT2P3 NUS1P1 ST13P18 ALDOAP2 RP11-286H14.4 KRT8P10 PTBP1P HNRNPA3P1 RPS17P2 CTA-714B7.4 LGMNP1
SUCLA2P3 RP11-51O6.1 RP3-467N11.2 RP11-746M1.8 RBM8B ANP32BP3 SLC25A5P8 COX11P1 RPLP1P11 GRK6P1 RP11-92C4.4 RP11-389O22.4 PTMAP8 UBBP4 AC005795.1 CTD-2102P23.1 RP13-75G22.1 HSP90AB6P RP3-432I18.1 RP11-492I2.1 DPH3P1 RP11-618P17.4 RP11-585F1.8 CCT5P1 CTC-756D1.1
RPL7P57 CHCHD3P3 AC079305.5 FCF1P4 RP11-641A6.5 TUBB4BP7 RP11-676M6.1 RP11-49K24.6 AC111200.7 OLA1P1 AC009502.1 RP11-434I12.5 EEF1A1P29 RP13-347D8.1 RP11-543B16.2 HSPA1L HMGB3P6 RP11-386M24.4 RP11-6F2.3 RP11-574F21.3 VWA8P1 COPS5P1 RIOK3P1 DYNLL1P3 RPL5P29
RP11-126D17.1 EEF1B2P2 FRG1GP UBBP1 RP11-1012A1.7 HNRNPA1P18 MTRNR2L13 RP11-30M20.1 RP11-603K19.1 PAICSP2 PGAM1P2 PHOX2A AC099535.4 HPCA RP11-759L5.2 RP11-524L6.2 CTC-308K20.4 AC079753.5 HNRNPH1P2 INTS4P2 LETM1P2 EIF5P1 NUCKS1P1 YWHAQP7 ARL6IP1P1
AC114755.4 RP11-204K16.1 AC108039.1 RP11-185N2.1 RP11-482L11.1 TECRP2 RP11-23F23.3 ABCF2P1 RP4-580O19.2 AC013470.6 RPL7AP66 NPM1P8 RP11-514O12.4 ISCA1P1 FKBP1C VTI1BP1 POTEKP UBBP3 RP6-29D12.3 RPS4XP3 EEF1DP5 RP4-800M22.1 EIF2S2P3 RANP3 RPL19P14
HNRNPA1P43 RPL17P51 ATP4A HSP90AB7P CYCSP42 AKAP17BP RP11-804H8.5 RP6-218J18.2 DHX9P1 RP11-110J1.2 TUBB8P9 RPS10-NUDT3 RP5-837J1.1 TIMCCP1 CTD-2538A21.1 CTC-512J14.7 RP11-124D2.7 WASF4P AC105402.3 CCT5P2 RP11-214N15.5 RP11-32B5.1 HS6ST1P1 LDHAP7 RP11-411B10.5
ACTBL2 RP11-305L7.5 CALM2P3 RP11-166J22.1 COP1P1 NF1P12 VDAC1P10 CSTF2 ALDOAP1 C1DP2 RP11-446E9.1 AP000568.2 RP11-129H15.4 AC068137.13 RP11-549B18.3 BTF3L4P3 RP11-147K6.2 RP11-265B8.5 RP11-471G13.2 CTC-325H20.7 RP11-39C10.1 RP4-775C13.1 RPL10P1 SNRPCP8 NACA3P
RPL29P24 RP11-325P15.2 RP11-229A12.2 AC017079.3 CHCHD3P1 RP11-438L7.3 RPL23AP57 XXBAC-B444P24.10 RPL17P20 CTB-85P21.1 CTD-2122P11.1 RP11-350E12.5 RP11-481K9.4 RP1-319M7.2 STK24P1 PGK1P2 RP1-146I3.1 RAB1C RPS16P9 PTMAP2 ANKRD13C ATP5F1BP1 AC092573.2 RP11-956A19.1 POTEJ
SDC4P SNAP23P1 HNRNPH1P3 RP11-123M21.2 RP11-329A14.2 AC002056.3 PIN4P1 RP11-215P8.1 EEF1A1P17 VDAC1P11 SERBP1P6 TCP1P1 SDAD1P2 RPL4P3 RPS7P11 CBX3P5 VDAC1P2 CTD-2200P10.1 PSMC1P8 NEDD8-MDP1 RP11-388B24.4 COX6CP16 PLEKHA3P1 R3HDM2P2 GAPDHP65
RP1-179P9.3 CBX3P4 ACTR3P3 EEF1GP3 AC005534.6 ANP32BP1 RP5-836E8.1 AC010492.2 SEPTIN7P8 RPL35P5 RP11-78H18.2 RP11-385M4.2 THUMPD3P1 PA2G4P2 RPL36AP21 CTB-158E9.2 RP11-343B5.1 BTBD10P1 SEC14L1P1 RPSAP28 ABRAXAS2 CLUHP6 RP11-313E4.1 RP11-347H15.2 RP11-1217F2.1
KB-1205A7.1 RPL30P14 RP11-490K7.1 RP1-136J15.5 PEBP1P2 AHCYP7 RPS4XP19 VTA1P2 RP1-241P17.4 GTF2IP9 ATP6V1E1P1 SUCLG2P2 RPS7P6 RPS15AP9 HNRNPA1P46 HMGN2P22 RPS4XP10 HSPD1P2 ACTBP11 SRR PMPCAP1 TRIM34 AC109631.1 MRPL2P1 PROS2P
